Organism: Bos taurus
Source: Gene Ontology annotations
Aspect: molecular function
Evidence codes: IBA biological aspect of ancestor; IEA electronic annotation; ISS sequence or structural similarity

Genes annotated directly (2):
- MED1 (mediator complex subunit 1): enables, IBA; IEA
- SNW1 (SNW domain containing 1): enables, ISS; IEA

Genes annotated directly: enables, IEA (4):
- NRIP1
- LRIF1
- TACC1 (transforming acidic coiled-coil containing protein 1)
- CNOT1 (CCR4-NOT transcription complex subunit 1)

Further genes annotated to more specific terms (3):
NR1H3, NR1H4, RARG

GO term: nuclear retinoic acid receptor binding
Binding to a nuclear retinoic acid receptor, a ligand-regulated transcription factor belonging to the nuclear receptor superfamily.
Identifier: GO:0042974
Synonyms: RAR binding
Parent terms: is a nuclear receptor binding
Child terms with annotated genes: nuclear retinoid X receptor binding (5)
